Compound: FLUMETHASONE PIVALATE
Species: Homo sapiens
Database: DSigDB
Evidence: approved drug, PubChem bioassay activity

Targets (4):
- NFE2L2 (NFE2 like bZIP transcription factor 2): Potency 0.0517 uM
- TDP1 (tyrosyl-DNA phosphodiesterase 1): Potency 23.1093 uM
- CFTR (CF transmembrane conductance regulator)
- NR3C1 (nuclear receptor subfamily 3 group C member 1)
